Kinase: MOK (MOK protein kinase)
Organism: Homo sapiens
Source: KEA3, prePPI library
Content: binding partners predicted by PrePPI

Interacting proteins (138):
- CIT (citron rho-interacting serine/threonine kinase)
- YWHAQ (tyrosine 3-monooxygenase/tryptophan 5-monooxygenase activation protein theta)
- MAPK14 (mitogen-activated protein kinase 14)
- MAST3 (microtubule associated serine/threonine kinase 3)
- MAP3K10 (mitogen-activated protein kinase kinase kinase 10)
- MAP3K11 (mitogen-activated protein kinase kinase kinase 11)
- DYRK1B (dual specificity tyrosine phosphorylation regulated kinase 1B)
- AKT3 (AKT serine/threonine kinase 3)
- PRKACA (protein kinase cAMP-activated catalytic subunit alpha)
- H1-3 (H1.3 linker histone, cluster member)
- LTK (leukocyte receptor tyrosine kinase)
- IRAK1 (interleukin 1 receptor associated kinase 1)
- ABL2 (ABL proto-oncogene 2, non-receptor tyrosine kinase)
- PAK3 (p21 (RAC1) activated kinase 3)
- RIPK1 (receptor interacting serine/threonine kinase 1)
- CCND1 (cyclin D1)
- STK33 (serine/threonine kinase 33)
- KIT (KIT proto-oncogene, receptor tyrosine kinase)
- MAPKAPK5 (MAPK activated protein kinase 5)
- COBL (cordon-bleu WH2 repeat protein)
- CCNB1 (cyclin B1)
- MYLK (myosin light chain kinase)
- ERBB3 (erb-b2 receptor tyrosine kinase 3)
- AKT1 (AKT serine/threonine kinase 1)
- CDK2 (cyclin dependent kinase 2)
- MAP4K1 (mitogen-activated protein kinase kinase kinase kinase 1)
- SRC (SRC proto-oncogene, non-receptor tyrosine kinase)
- FANK1 (fibronectin type III and ankyrin repeat domains 1)
- CDK13 (cyclin dependent kinase 13)
- GRK5 (G protein-coupled receptor kinase 5)
- GSK3A (glycogen synthase kinase 3 alpha)
- GRK2 (G protein-coupled receptor kinase 2)
- AURKA (aurora kinase A)
- MATK (megakaryocyte-associated tyrosine kinase)
- MAPK8IP3 (mitogen-activated protein kinase 8 interacting protein 3)
- LIMK1 (LIM domain kinase 1)
- RIPK2 (receptor interacting serine/threonine kinase 2)
- PHKG2 (phosphorylase kinase catalytic subunit gamma 2)
- CAMKK1 (calcium/calmodulin dependent protein kinase kinase 1)
- PRKAR2A (protein kinase cAMP-dependent type II regulatory subunit alpha)
- STK25 (serine/threonine kinase 25)
- YWHAZ (tyrosine 3-monooxygenase/tryptophan 5-monooxygenase activation protein zeta)
- MARK2 (microtubule affinity regulating kinase 2)
- PLK1 (polo like kinase 1)
- MAPK6 (mitogen-activated protein kinase 6)
- PRKCI (protein kinase C iota)
- BMPR2 (bone morphogenetic protein receptor type 2)
- MAP4K3 (mitogen-activated protein kinase kinase kinase kinase 3)
- PRKACB (protein kinase cAMP-activated catalytic subunit beta)
- MAK (male germ cell associated kinase)
- FGFR2 (fibroblast growth factor receptor 2)
- PRKCE (protein kinase C epsilon)
- DDR1 (discoidin domain receptor tyrosine kinase 1)
- YWHAB (tyrosine 3-monooxygenase/tryptophan 5-monooxygenase activation protein beta)
- TRIB3 (tribbles pseudokinase 3)
- PRKD1 (protein kinase D1)
- RPS6KA3 (ribosomal protein S6 kinase A3)
- AURKC (aurora kinase C)
- TTBK2 (tau tubulin kinase 2)
- PLK5 (polo like kinase 5 (inactive))
- NAA50 (N-alpha-acetyltransferase 50, NatE catalytic subunit)
- DYNC2LI1 (dynein cytoplasmic 2 light intermediate chain 1)
- PRKCD (protein kinase C delta)
- DAPK2 (death associated protein kinase 2)
- CDC37 (cell division cycle 37, HSP90 cochaperone)
- VRK3 (VRK serine/threonine kinase 3)
- PRKCB (protein kinase C beta)
- MAPK15 (mitogen-activated protein kinase 15)
- ROR1 (ROR family WNT receptor 1)
- PLK2 (polo like kinase 2)
- PAK1 (p21 (RAC1) activated kinase 1)
- RPS6KA2 (ribosomal protein S6 kinase A2)
- RET (ret proto-oncogene)
- PRKCQ (protein kinase C theta)
- JAK2 (Janus kinase 2)
- RPS6KA6 (ribosomal protein S6 kinase A6)
- MAST1 (microtubule associated serine/threonine kinase 1)
- INSR (insulin receptor)
- CDK9 (cyclin dependent kinase 9)
- NEK10 (NIMA related kinase 10)
- MAP2K3 (mitogen-activated protein kinase kinase 3)
- WDR18 (WD repeat domain 18)
- MAP3K7 (mitogen-activated protein kinase kinase kinase 7)
- CDKL3 (cyclin dependent kinase like 3)
- YWHAE (tyrosine 3-monooxygenase/tryptophan 5-monooxygenase activation protein epsilon)
- DAPK1 (death associated protein kinase 1)
- DYRK1A (dual specificity tyrosine phosphorylation regulated kinase 1A)
- CSNK2A1 (casein kinase 2 alpha 1)
- STK36 (serine/threonine kinase 36)
- CAMKK2 (calcium/calmodulin dependent protein kinase kinase 2)
- PRKAA1 (protein kinase AMP-activated catalytic subunit alpha 1)
- ELAVL1 (ELAV like RNA binding protein 1)
- SGK2 (serum/glucocorticoid regulated kinase 2)
- STK11 (serine/threonine kinase 11)
- PNPO (pyridoxamine 5'-phosphate oxidase)
- GRK4 (G protein-coupled receptor kinase 4)
- SDF4 (stromal cell derived factor 4)
- MYC (MYC proto-oncogene, bHLH transcription factor)
- MAP3K8 (mitogen-activated protein kinase kinase kinase 8)
- PRKCA (protein kinase C alpha)
- MAP3K3 (mitogen-activated protein kinase kinase kinase 3)
- JAK3 (Janus kinase 3)
- MAP2K7 (mitogen-activated protein kinase kinase 7)
- PHKG1 (phosphorylase kinase catalytic subunit gamma 1)
- PDPK1 (3-phosphoinositide dependent protein kinase 1)
- CAMK2A (calcium/calmodulin dependent protein kinase II alpha)
- TRIB1 (tribbles pseudokinase 1)
- EGFR (epidermal growth factor receptor)
- PDGFRB (platelet derived growth factor receptor beta)
- PAK4 (p21 (RAC1) activated kinase 4)
- HUWE1 (HECT, UBA and WWE domain containing E3 ubiquitin protein ligase 1)
- MAST2 (microtubule associated serine/threonine kinase 2)
- CAMK2B (calcium/calmodulin dependent protein kinase II beta)
- CDK1 (cyclin dependent kinase 1)
- CSNK1E (casein kinase 1 epsilon)
- PRKAR1B (protein kinase cAMP-dependent type I regulatory subunit beta)
- GSK3B (glycogen synthase kinase 3 beta)
- CDK5R1 (cyclin dependent kinase 5 regulatory subunit 1)
- HIPK4 (homeodomain interacting protein kinase 4)
- MOK (MOK protein kinase)
- SGK3 (serum/glucocorticoid regulated kinase family member 3)
- TGFBR1 (transforming growth factor beta receptor 1)
- ZNF223 (zinc finger protein 223)
- KALRN (kalirin RhoGEF kinase)
- CDK20 (cyclin dependent kinase 20)
- DAPK3 (death associated protein kinase 3)
- MAPK8IP1 (mitogen-activated protein kinase 8 interacting protein 1)
- AMHR2 (anti-Mullerian hormone receptor type 2)
- JUN (Jun proto-oncogene, AP-1 transcription factor subunit)
- MAP3K14 (mitogen-activated protein kinase kinase kinase 14)
- CDK15 (cyclin dependent kinase 15)
- MAP3K20 (mitogen-activated protein kinase kinase kinase 20)
- CHUK (component of inhibitor of nuclear factor kappa B kinase complex)
- MAP3K5 (mitogen-activated protein kinase kinase kinase 5)
- STAT1 (signal transducer and activator of transcription 1)
- PKMYT1 (protein kinase, membrane associated tyrosine/threonine 1)
- CDKL5 (cyclin dependent kinase like 5)
- NEK9 (NIMA related kinase 9)
